# Breast_Scibetta05_80genes_ad5_up

Organism: Homo sapiens
Source: GeneSigDB
Tissue: Breast
Study organism: Human
Platform: affy_U133A
Source paper: PMID 16024939, Table11

Table 1. Genes up-regulated following infection of the human mammary epithelial cell line HB2   with an E1/E3-defective adenovirus type 5 vector. Data were excluded due to low intensity.  a Differential gene expression ratios (fold changes) between Ad5-GFP-infected and uninfected cells. Genes induced by Ad5-GFP are designated in positive values  and genes repressed by Ad5-GFP are designated in 

Genes (70):
AC008268.3, ADGRE2, AMIGO2, ANGPTL4, ATP1B4, B3GAT3, CD70, CDCP1, CLDN1, COL7A1, CUL2, CXCL1, CXCL2, CXCL8, CYP1B1, DDA1, DLEU2, EREG, F3, FAM153A, FAS, FOS, FOSL1, GBP1, GDF15,
GLIPR1, HMGA2, HMGCS1, HMOX1, IL6, ITGA5, ITGB5, ITGB6, JAG1, KLF4, KPNA6, KRT6A, LIPG, MAP3K14, MICB, MMP9, MSMO1, MZF1, NFKB2, NQO1, NUP58, PCDH7, PI3, PMEPA1, RAB33B,
RELB, RGCC, RGS2, S100A9, S100P, SERPINE1, SLC4A7, SNCG, SPHK1, TFPI2, TLR2, TMEM267, TMT1A, TNFAIP3, TNFRSF6B, TYMP, UPF1, VEGFA, VEZT, ZNF236
